Organism: Homo sapiens
Source: Harmonizome dataset NURSA Protein-Protein Interactions
Set type: interacting protein
Association: protein-protein associations by co-occurrence of proteins in complexes recovered using IP-MS
Measurement: protein complex by immuno-precipitation followed by mass spectrometry

Genes (4):
NCBP2, ITPKB, ISX, FIZ1

Gene list: NCBP1
nuclear cap binding protein subunit 1, 80kDa. The product of this gene is a component of the nuclear cap-binding protein complex (CBC), which binds to the monomethylated 5' cap of nascent pre-mRNA in the nucleoplasm. The encoded protein promotes high-affinity mRNA-cap binding and associates with the CTD of RNA polymerase II. The CBC promotes pre-mRNA splicing, 3'-end processing, RNA nuclear export, and nonsense-mediated mRNA decay. [provided by RefSeq, Jul 2008] (NCBI Entrez Gene Database, 4686)
Link: http://www.ncbi.nlm.nih.gov/gene/4686
